GO term: spermine biosynthetic process
Species: Dictyostelium discoideum
Database: Gene Ontology annotations
Description: The chemical reactions and pathways resulting in the formation of spermine, a polybasic amine found in human sperm, in ribosomes and in some viruses and involved in nucleic acid packaging.
Identifier: GO:0006597
Synonyms: spermine anabolism; spermine biosynthesis; spermine formation; spermine synthesis
Parent terms: is a polyamine biosynthetic process; is a spermine metabolic process
Aspect: biological process
Evidence codes: IBA biological aspect of ancestor; IEA electronic annotation

Genes annotated directly (1):
- amd1 (S-adenosylmethionine decarboxylase): involved in, IEA; IBA
